Structure: anterior neural ridge
Species: Mus musculus
Database: Alliance of Genome Resources curated wild-type expression
Identifier: EMAPA:38204
Parent terms: part of neural plate
Aspect: anatomical structure

Genes expressed here (14):
- Sp8 (trans-acting transcription factor 8): (TS13, immunohistochemistry) PMID:23872235
- Fgf17 (fibroblast growth factor 17): (TS13, RT-PCR) PMID:23872235
- Chrd (chordin): (TS12, RT-PCR) PMID:12397106
- Casp3 (caspase 3): (TS11, immunohistochemistry) PMID:22007134
- Dlx5 (distal-less homeobox 5): (TS13, RNA in situ) PMID:23872235
- Smo (smoothened, frizzled class receptor): (TS13, RT-PCR) PMID:23872235
- Gli2 (GLI-Kruppel family member GLI2): (TS13, RT-PCR) PMID:23872235
- Gli3 (GLI-Kruppel family member GLI3): (TS13, RT-PCR) PMID:23872235
- Gli1 (GLI-Kruppel family member GLI1): (TS13, RT-PCR) PMID:23872235
- Ihh (Indian hedgehog): (TS13, RT-PCR) PMID:23872235
- Ptch1 (patched 1): (TS13, RT-PCR) PMID:23872235
- Nog (noggin): (TS12, RT-PCR) PMID:12397106; (TS11, RNA in situ) PMID:12397106
- Shh (sonic hedgehog signaling molecule): (TS12, RT-PCR) PMID:23872235; (TS13, RT-PCR) PMID:23872235
- Fgf8 (fibroblast growth factor 8): (TS12, RNA in situ) PMID:22007134; (TS12, RNA in situ) PMID:22186731; 4 more
